Organism: Homo sapiens
Source: ChEA3 tissue library, other lower GI
Content: genes co-expressed with the factor in samples of this tissue

Co-expressed genes (300):
TFF1, LY6G6D, DAMA-236L13.19, ANXA10, IGHG4, SOX1, IGHG2, FOXG1, IGHG3, RP11-813N20.2, PTPRO, SLCO1B3, KRT79, IGHV3-60, STYXL2, AKR1C1, UGT2B26P, RP13-644M16.1, IGLV6-57, IGHV3OR16-8, XAGE1B, XAGE1A, RFX8, SPANXA1, SPANXA2,
SOX14, IGHV3OR16-10, AREG, IGKV1-13, PSMC1P5, NOX1, SERPINB5, CES1P2, LRRC38, APCDD1L, PRAC1, FERMT1, SPANXB1, MAGEB2, GLS2, CRYAA, RP11-468N14.10, ATP5F1BP1, GRM8, CALCA, RP11-1267H10.4, RP11-468N14.6, TMED10P1, CBLIF, IGHV3OR16-9,
LIPM, PCOLCE2, HHIPL2, RHBDF1P1, SOX9, PROSER1, RPL23AP39, IGHV3-65, LFNG, IGLVI-56, RP11-1137G4.4, KRTAP13-2, HOXB9, IGHV3-43, OR5M6P, LCE3D, CPN1, SHH, ATP5MC1P6, OR4A1P, IGHG1, RP11-334L9.1, AC108039.1, RPS23P7, RP3-406A7.1,
KCNN4, SDC1, RP5-837J1.1, RP11-543E8.2, RP13-644M16.2, EEF1A1P27, DKK4, RFPL4AP6, AHCYP5, RPS15AP25, CLDN18, RP5-1108M17.5, PNLIP, RPSAP28, NDUFB9P2, RP11-92C4.4, CTRL, RP4-803A2.1, RPSAP25, RP11-329A14.2, PRSS3P1, MAGEA2B, CASR, IGLV2-33, AMY2B,
PRSS3P5, EEF1A1P10, PNLIPRP1, AC234582.1, RPSAP31, CELA1, AC114755.4, CELA3B, F5, RP11-481K9.4, RPS15AP9, RPS7P6, CEACAM5, IGHV2-26, MT1P3, IGHV3-6, CABP2, SERPIND1, SCML2P1, DDX43P3, IGHV3-75, CFHR5, RP13-75G22.1, PRSS3P3, RP11-109P14.8,
RP11-39C10.1, RP11-28P17.3, CELA2B, PSCA, AHCYP7, CPA1, PA2G4P1, CPA2, IGHV1-69-2, NCAN, RP3-426I6.2, MTHFD2P5, SPOPL, PRSS1, RPL7P5, PRSS3P2, IGHV1OR15-9, AZGP1P1, RP11-618I10.3, IL36B, IGHJ5, RP11-166J22.1, AHCYP8, RNF43, RPL36AP6,
ALDH7A1P3, RP6-29D12.3, AC017079.3, CELA3A, PRSS3P4, LCE2D, RP11-738O11.12, RP3-455E7.1, NUCLEOLINP2, AHCYP2, IGHV7-56, RPSAP23, AC099535.4, PCMTD1P3, AP000949.1, PPIAL4C, RP4-614C10.5, GC, RP11-147K6.2, UGT2A1, CTB-60B18.15, HINT1P2, CCKAR, RPL10L, KRT43P,
RP11-759L5.2, COPS5P1, RP11-443P15.2, RPS26P24, AIFM3, RP5-836E8.1, AC006445.6, BAAT, VAX1, RP11-305L7.5, CTD-3214H19.16, ATP5PBP7, UGT1A9, TRBV8-2, RP11-107C16.2, IGKV1D-39, SPANXN1, LIPF, CEACAM6, AC005229.5, AZGP1, IGLV3-21, ARL2BPP2, BTF3P9, RPSAP71,
CFHR2, IGKV1OR2-11, IGKV1OR2-9, AC000077.2, PDIA2, SLC25A5P8, RP11-467N20.7, IGKV2-40, RP11-396C23.3, AC009286.1, LL22NC03-24A12.9, TBX15, IGKV2-26, UGT1A11P, OR10N1P, AP000647.3, CYP2C8, KRT8P10, ATP5MC2P1, KRT6B, IGKV1D-35, XXBAC-BPG116M5.17, MUC5AC, UGT2B4, RPL17P51,
ERFE, CTD-2005D20.1, RPS28P7, RGS21, FOXI1, PYGB, MYEOV, RP11-468N14.4, OR5D13, VDAC1P2, HLA-DRB8, RP11-716A19.3, TRBV3-1, HMGN1P11, RP11-536C10.5, RP11-125O5.2, SAR1AP1, PES1P2, GGH, RP11-1267H10.1, RP11-958J22.2, RP11-429H5.1, CLCNKB, IGHV4-61, OR2I1,
HS6ST2, AC103563.4, C9, BARHL2, IRS4, IGKV1-33, AMBP, RP11-241F15.9, BPIFB5P, SSTR5, NECAP1P1, RPLP0P11, SRXN1, SLC22A8, PPP1R12BP2, PRR35, RP13-644M16.5, RP11-328P23.2, TULP3P1, UGT2B10, CTA-714B7.4, FTH1P2, IGKV3D-15, RP11-122L4.2, PLG,
CD70, SHC1P1, CYCSP48, RP11-352B15.5, RPS16P9, EEF1A1P15, ASS1P6, OR6B3, RP11-204K16.1, UGT2B27P, MARCHF11, LYRM2, IGKV3-20, DPP3P1, UGT2B7, FZD8, RP11-77P16.1, ALG1L14P, CLIC6, CTD-2122P11.1, BMP4, AC013444.1, RP11-672L10.5, USP40, IGKV1-5

Transcription factor: FOXQ1 (forkhead box Q1)
